# abnormal renal arterial blood pressure regulation

Organism: Mus musculus
Source: Mouse Genome Informatics, Mammalian Phenotype annotations of single-gene genotypes

any anomaly in the processes that modulate the force with which blood travels through the renal circulatory system

Genes whose perturbation gives this phenotype (1):
- Mir204 (microRNA 204): Mir204<tm1Liam>/Mir204<tm1Liam> PMID:32487559

Identifier: MP:0021052
Parent terms: is a abnormal blood pressure regulation
